Organism: Mus musculus (genes given as human orthologs)
Source: Harmonizome dataset MPO Gene-Phenotype Associations
Set type: phenotype
Association: gene-phenotype associations from phenotyping studies of knockout mice
Measurement: association by various assays depending on phenotype

Genes (376):
A2M, AARS1, ACD, ACER1, ACP2, ACVR1B, ADAM17, ADAMTS20, AGA, AGPAT2, AHR, AIFM1, ALX4, AP3B1, AP3D1, APOE, APRT, AQP2, ARCN1, ARHGAP1, ARID4A, ARPC4, ASIP, ASL, ASPRV1,
ASS1, ATF4, ATP7A, ATP7B, ATP8A2, ATR, ATRN, B4GALT1, BARX2, BCAT2, BCKDK, BCL2, BCL2A1, BLOC1S3, BLOC1S4, BLOC1S5, BLOC1S6, BMAL1, BRCA1, BRD7, BTD, C8orf44-SGK3, CABP1, CACNA1A, CASK,
CASR, CBL, CBS, CD109, CDC42, CDK5RAP2, CDKN1A, CDSN, CELSR1, CHD2, CISD2, CLCN1, CLDN1, CLPS, CNR2, COL17A1, COL19A1, COL1A1, COP1, COQ9, CORIN, CRH, CST6, CTC1, CTNNB1,
CTSA, CTSC, CTSE, CTSV, CUX1, CYP19A1, CYP7A1, DBI, DBNL, DCR, DCT, DEGS1, DGAT1, DIAPH1, DNASE1L2, DOCK7, DRD1, DRD2, DSC1, DSG3, DSG4, DST, DTNBP1, E2F2, E2F3,
E2F5, EBP, EDA, EDAR, EDARADD, EDN3, EDNRB, EED, EFEMP1, EGFR, EIF3C, ELOVL3, ENG, EPG5, ERCC2, ERP44, ETS2, FAS, FBLN5, FGF10, FGF5, FGF7, FHIT, FIG4, FLG,
FOXE1, FOXN1, FOXP3, FOXQ1, FRAS1, FREM2, FZD4, GATA3, GGT1, GJB6, GLI2, GLI3, GNA11, GNAQ, GNAS, GOLM1, GPC3, GPR161, GRHL1, GTF2IRD1, HELLS, HEPH, HMGA2, HOXB8, HOXC13,
HPS1, HPS3, HPS4, HPS5, HPS6, HR, HTR2C, HTRA2, IDS, IDUA, IFT88, IKBKG, IL2RB, INHBA, IRF2, ITGB2, ITGB6, ITPKB, ITPR3, JAK1, JAM3, KCNN2, KIAA1549L, KIT, KITLG,
KL, KMT2A, KRT10, KRT17, KRT25, KRT27, KRT31, KRT4, KRT71, KRT75, KRT76, KSR1, L1CAM, LACTB2, LBR, LDLR, LEF1, LIPH, LIPI, LMNA, LMX1A, LPIN1, LRIG1, LRIG2, LRP4,
LRP6, LRRK2, LUM, LYST, LYZ, MAP1B, MAPT, MBTPS1, MC1R, MC5R, MCM2, MCOLN3, MECP2, MGRN1, MIR205, MITF, MKLN1, MLANA, MLPH, MMP14, MPV17, MPZL3, MSX2, MTHFR, MTURN,
MYO10, MYO5A, MYO6, MYSM1, NAGLU, NAGS, NCOA3, NDUFS4, NEK1, NFKB1, NFKB2, NFKBIZ, NGF, NSDHL, NSUN2, NTRK1, OAT, OCA2, ORAI1, OSTM1, OTC, OVOL1, PAH, PAX3, PAX6,
PCBD1, PDE3B, PDX1, PEPD, PER2, PFAS, PKP3, PLCD1, PLD4, PLXNB2, PMEL, POLG, POMC, PORCN, PPP1R13L, PRF1, PRIMPOL, PRKN, PRLR, PRSS8, PTCH1, PTCH2, PTPN6, PTS, PXDN,
RAB27A, RAB38, RABGGTA, RAF1, RAG1, RAG2, RASSF9, RECQL4, RELB, RELN, RGN, RLBP1, RORA, RPL24, RPL38, RPS7, RUNX3, RUVBL2, RXRA, SACK1G, SCARF1, SCD, SCG5, SEA, SEMA4C,
SFN, SGSH, SHARPIN, SHH, SLC24A5, SLC27A4, SLC30A4, SLC35C1, SLC39A2, SLC45A2, SLC7A11, SLITRK5, SMAD3, SMOC1, SNAI2, SNAP25, SNX5, SOAT1, SOX10, SOX18, SOX2, SOX21, SP6, SPAG9, SPINK1,
SPINK5, SPTA1, SPTBN1, SQSTM1, SRC, ST14, STAT5B, SUFU, SZT2, TAL1, TBC1D20, TBK1, TBX10, TBX15, TBX19, TERC, TGFA, TGFB1, TGM3, THRA, TICRR, TIMM23, TIMP3, TMEM79, TMPRSS6,
TNF, TOM1L2, TP53, TP63, TPP2, TRAF6, TRAPPC6A, TRPS1, TRPV3, TTC7A, TWIST2, TYR, TYRP1, UQCRFS1, USF2, VAC14, VCP, VDR, VEGFA, VPS33A, ZDHHC13, ZDHHC21, ZEB1, ZFP36, ZIC2,
ZMPSTE24

Gene list: abnormal coat/ hair morphology
any anomaly in the color, structure, growth, or texture of the hair (Mammalian Phenotype Ontology, MP_0000367)
Link: http://www.informatics.jax.org/searches/Phat.cgi?id=MP:0000367
